# ZNF324 (zinc finger protein 324)

Organism: Homo sapiens
Source: ChEA3, GTEx co-expression library
Content: the 300 genes whose expression follows the factor's most closely across GTEx samples

Co-expressed genes (300):
ZNF446, ZNF786, KLHL18, ASB6, VPS33B, ALKBH4, GPN2, ZSCAN22, ZNF324B, RPUSD1, ZBTB45, FBXL18, CYB561D1, PMS2, RAB35, TOP3A, WDR83, BLOC1S3, SPATA2L, MTMR1, PUSL1, FKBPL, ABT1, ZNF687, ZNF398,
RBBP5, VMA12, CHD8, PRPF19, ZNF408, INTS5, ZNF296, RAMAC, EIF1AD, TRIM62, HPS6, ZBTB22, B3GNT4, ZNF490, TSLIG3C, CLP1, PTK2B, RAB3D, TMPPE, ZNF416, RTL10, ZNF317, TBC1D25, P2RY11, MLLT1,
ZNF48, TET3, TREX1, MNT, MAML3, YJU2, SNIP1, GNB1L, HDAC3, ZNF557, LIN37, GMEB1, N4BP1, SLC25A44, YRDC, KAT5, YDJC, JAM2, ZNF282, C6orf47, SERPINB6, GFOD2, ZNF142, MARK2, TTC9C,
RAB40C, ASPHD2, ARF5, TIRAP, RFC2, PANK2, SHE, VPS26B, NOP14-AS1, MAZ, RNF25, PMS2CL, OSBPL2, GPATCH3, ZBTB7A, ZNF341, RPS6KB2, ZNF749, UBOX5, PRCC, EPB41L2, AP5B1, ZSCAN25, LINC00173, RNF113A,
NAIF1, KBTBD4, GPATCH1, TIGD5, CBX4, LINC00852, SUV39H1, COMMD5, RHOJ, ZNF346, HARS1, AXIN1, MYCT1, POLR3A, CEP112, KDM2B, AFTPH, TBCC, SH3BP5L, DHX8, TOLLIP, VCPKMT, TMEM183A, ZBTB24, SLC35E2A,
VPS9D1-AS1, ZNF668, TIE1, DPP9-AS1, ZNF696, GSK3A, USP3, C1orf74, PPFIA3, PSPN, DHRS13, LRFN1, NAPA, NDEL1, TRIM11, MREG, PRR14L, ZNF587B, MED8, RASGRP1, MED6, GID8, ZNF777, ZNF335, TCF20,
PHAF1, IP6K1, IRF2BP1, TEK, DLK2, IPPK, ZSWIM3, NOSTRIN, MBLAC1, LINS1, SEMA4A, PIP4P1, ADAT3, EAF1, ARSG, TMEM154, JMJD7, NEK3, NAA60, SCARB2, PAK1, S100A13, ZBTB3, ZNF134, EMCN,
DGUOK-AS1, PLXND1, CLEC14A, ADCK2, AMBRA1, PTPRB, AFG2B, EXOSC2, RAB8A, GOSR1, GTF3C4, PRR3, E4F1, GTF2B, GCC1, CHERP, CDH5, GEMIN7, DGCR2, OTUB1, LRRC4, ZNF554, MGRN1, RPUSD2, MCM3AP-AS1,
ZNF319, KTI12, SIRT7, ZNF155, GET4, MIRLET7BHG, WDR55, PEX11B, LHX4, CEP170B, GNG11, SLC68A1, KDM4A, RCE1, RELL2, PNPLA1, BASP1-AS1, RIN1, ZNF669, DNAJC5, POP7, CD81, FADD, ADGRF5, ATG16L1,
PSMG3, DDX28, STARD5, ZSWIM1, CCDC120, KDM4B, SMCR8, PITPNA, ZBTB7B, SERPINE3, RPS6KA4, ATXN7L3, CSTF1, TUBA4A, LIPN, ECSCR, DDX51, WIPF2, PLEKHM1, SAMD10, EXO5, CACTIN, CTDP1, PLCH2, NOD2,
TSPOAP1-AS1, FSTL4, KIAA0513, ARMC7, NES, SERPINB8, SPSB3, EGFL7, SDHAF1, RRP1, WDR24, DDX49, SNX11, CCDC137, LMTK2, PHF23, SRPK1, UQCC4, CYYR1, FGD5, MPZL3, GSK3B, MED18, TMEM102, SRD5A1,
MTF1, CAMK1D, ZNF425, INE1, MED31, ATP6V0D1, ZNF230, RHOC, DNAJC9, CCNF, CAMKK1, TRAF7, TRIM26, MAP3K9, ZBED4, QTGAL, CWF19L1, CENPBD2P, AFAP1L1, SMG8, ALKBH6, TMEM169, RAMP3, SLC61A1, USP10
